Hormone sensitive lipase (LIPE)
Therapeutic Target Database, successful target

Gene: LIPE
Synonyms: Hormone-sensitive lipase; HSL
Class: Carboxylic ester hydrolase
EC number: EC 3.1.1.79
Function: In adipose tissue and heart, it primarily hydrolyzes stored triglycerides to free fatty acids, while in steroidogenic tissues, it principally converts cholesteryl esters to free cholesterol for steroid hormone production.

Drugs by highest clinical status
Approved: BENZYL BENZOATE (modulator)
Clinical trial: PMID15026062C41 (inhibitor)
Investigative: OXYBENZONE (inhibitor); ETHIOFENCARB (inhibitor); NCI-58425 (inhibitor); 2-(3-methoxybenzylthio)-2-phenylacetic acid (inhibitor); BIFENOX (inhibitor); NCI-159878 (inhibitor); PMI-008 (modulator)
